GO term: hydroxypyruvate reductase (NADPH) activity
Species: Escherichia coli K-12
Database: Gene Ontology annotations
Description: Catalysis of the reaction: (R)-glycerate + NADP+ = 3-hydroxypyruvate + NADPH + H+.
Identifier: GO:0120509
Parent terms: is a hydroxypyruvate reductase [NAD(P)H] activity
Aspect: molecular function
Evidence codes: IEA electronic annotation

Genes annotated directly (2):
- ghrA (glyoxylate/hydroxypyruvate reductase A): enables, IEA
- ghrB (glyoxylate reductase): enables, IEA
